orofaciodigital syndrome XX
Homo sapiens, Alliance of Genome Resources disease annotations

An orofaciodigital syndrome that is characterized by bilateral oral clefting, polydactyly/syndactyly, cerebral malformations, cardiac defects, anorectal anomalies, and shortening of the long bones that has material basis in homozygous or compound heterozygous mutation in the RAB34 gene on chromosome 17q11.

Identifier: DOID:0060962
Synonyms: OFD20; OROFACIODIGITAL SYNDROME 20
Parent terms: is a autosomal recessive disease; is a orofaciodigital syndrome
Evidence codes: IAGP association of genotype and phenotype

Associated genes (1):
- RAB34 (RAB34, member RAS oncogene family): implicated, IAGP
